Organism: Homo sapiens
Source: Enrichr library lncHUB lncRNA Co-Expression
Set type: genes whose expression correlates most with the named gene across public RNA-seq samples
Resource: https://amp.pharm.mssm.edu/lnchub/

Genes (100):
F13B, HSD17B6, TF, SERPINC1, SERPINA4, AKR1C4, CFHR2, CYP2C9, TTC39C, HGD, AGMO, CFHR1, IL27, FGG, FMO3, SERPIND1, APOC3, SLC22A25, ITIH3, MASP2, TTPA, INHBC, FH, C4BPB, APOC4-APOC2,
PON1, A1CF, ABCG8, AMBP, FGB, SLCO1B1, PROC, FGA, F7, XYLB, ABCG5, SEC16B, C8A, CLDN14, NR1I3, AQP9, GLYCTK, AADAC, CFH, PLA2G12B, F11, ASGR1, APOH, HAO1, HPX,
C8B, F12, RBP4, UGT2B4, MLXIPL, F2, ALB, ABCB4, CYP8B1, ABCB11, ITIH4, UPB1, ANG, THPO, SLC25A13, PON3, SLC30A10, CPB2, FMO5, PIPOX, SLC38A3, AGXT, ITIH1, APCS, ANGPTL3,
TFR2, ARG1, CPN2, HJV, MAT1A, VTN, SLC38A4, ABCC2, SLC2A2, PAQR9, PKLR, KNG1, C5, ABCC6, PLG, C2, A1BG, APOB, APOC4, SLC27A5, EPHX1, MST1, SERPINA10, APOA5, SARDH

Gene list: LINC01271
